Organism: Schizosaccharomyces pombe
Source: Gene Ontology annotations
Aspect: molecular function
Evidence codes: IEA electronic annotation

Genes annotated directly: enables, IEA (11):
spo9, aro1, cox10, fps1, tit1, met17, ppt1, nus1, srm1, erg9, rer2

Further genes annotated to more specific terms (29):
- bet4 (Rab geranylgeranyltransferase alpha subunit)
- cpp1 (protein farnesyltransferase beta subunit Cpp1)
- cwg2 (geranylgeranyltransferase type 1 beta subunit Cwg2)
- cwp1 (geranylgeranyltransferase type 1 alpha subunit Cwp1)
- cys11 (cysteine synthase)
- cys12 (cysteine synthase-like protein Cys12)
- dlp1 (decaprenyl diphosphate synthase subunit 2 Dlp1)
- dph1 (diphthamide biosynthesis protein Dph1)
- dph2 (diphthamide biosynthesis protein)
- dps1 (decaprenyl diphosphate synthase subunit Dps1)
- dys1 (eIF-5A-deoxyhypusine synthase)
- fol1 (dihydropteroate synthase)
- gst1 (glutathione S-transferase Gst1)
- gst2 (glutathione S-transferase Gst2)
- gst3 (glutathione S-transferase Gst3)
- gst4 (glutathione S-transferase)
- hem3 (hydroxymethylbilane synthase)
- met3 (cystathionine gamma-synthase)
- ptb1 (geranylgeranyltransferase type 2 beta subunit Ptb1)
- rib4 (6,7-dimethyl-8-ribityllumazine synthase)
- rib5 (riboflavin synthase Rib5)
- sam1 (S-adenosylmethionine synthetase)
- SPBC460.02c
- SPOM_SPAC24H6.10C (phospho-2-dehydro-3-deoxyheptonate aldolase)
- SPOM_SPAP8A3.07C (phospho-2-dehydro-3-deoxyheptonate aldolase)
- SPOM_SPCC1183.02 (glutathione S-transferase)
- thi4 (bifunctional thiamine-phosphate dipyrophosphorylase/hydroxyethylthiazole kinase)
- trm12 (tRNA 4-demethylwyosine alpha-amino-alpha-carboxypropyltransferase Trm12)
- tsr3 (SSU-rRNA maturation protein Tsr3)

GO term: transferase activity, transferring alkyl or aryl (other than methyl) groups
Catalysis of the transfer of an alkyl or aryl (but not methyl) group from one compound (donor) to another (acceptor).
Identifier: GO:0016765
Synonyms: transferase activity, transferring alkyl or aryl groups, other than methyl groups
Parent terms: is a transferase activity
Child terms with annotated genes: 6,7-dimethyl-8-ribityllumazine synthase activity (1); 3-deoxy-7-phosphoheptulonate synthase activity (2); 3-phosphoshikimate 1-carboxyvinyltransferase activity (1); O-acetylhomoserine aminocarboxypropyltransferase activity (1); cystathionine gamma-synthase activity (1); cysteine synthase activity (3); dihydropteroate synthase activity (1); glutathione transferase activity (6); hydroxymethylbilane synthase activity (1); methionine adenosyltransferase activity (1); prenyltransferase activity (14); riboflavin synthase activity (1); spermidine synthase activity (1); thiamine-phosphate diphosphorylase activity (1); spermine synthase activity (1); deoxyhypusine synthase activity (1); tRNA dimethylallyltransferase activity (1); 2-(3-amino-3-carboxypropyl)histidine synthase activity (2); tRNA 4-demethylwyosine alpha-amino-alpha-carboxypropyltransferase activity (1); rRNA small subunit aminocarboxypropyltransferase activity (1); cysteine synthase activity, acting on O-succinyl-L-serine (1)
